# fluid transport

Organism: Sus scrofa
Source: Gene Ontology annotations
Aspect: biological process
Evidence codes: IEA electronic annotation

The directed movement of substances that are in liquid form in normal living conditions into, out of or within a cell, or between cells, by means of some agent such as a transporter or pore.

Genes annotated directly (1):
- SLC4A11 (solute carrier family 4 member 11): involved in, IEA

Further genes annotated to more specific terms (18):
AQP1, AQP10, AQP11, AQP12, AQP2, AQP3, AQP4, AQP5, AQP6, AQP8, AVPR2, CFTR, HAS2, ITPR1, MIP, PKP1, SLC14A1, SLC5A1

Identifier: GO:0042044
Parent terms: is a transport
Child terms with annotated genes: water transport (18); epithelial fluid transport (5)
